GO term: protein tyrosine phosphatase activity, metal-dependent
Species: Arabidopsis thaliana
Database: Gene Ontology annotations
Description: Catalysis of the reaction: protein tyrosine phosphate + H2O = protein tyrosine + phosphate. This reaction requires metal ions.
Identifier: GO:0030946
Parent terms: is a protein tyrosine phosphatase activity
Aspect: molecular function
Evidence codes: IDA direct assay

Genes annotated directly (1):
- EYA (eyes absent-like protein): enables, IDA PMID:15641802; IDA PMID:18759246
